Organism: Mus musculus (genes given as human orthologs)
Source: Harmonizome dataset Allen Brain Atlas Adult Mouse Brain Tissue Gene Expression Profiles
Set type: tissue
Association: gene-tissue associations by differential expression of gene across tissues
Measurement: gene expression by in situ hybridization

High expression (679):
OLR1, IRF8, TMEM258, RBMS1, IL15RA, SMAD1, SUN2, OR14J1, SCAI, FABP1, ARSJ, GSS, ORC2, MRGBP, KCNC2, PCDHA5, GABRB2, PDCD1, IGF1R, SCN2B, GBA2, RAMP3, IRAG1, MEGF9, TBC1D2B,
TMPRSS3, TP63, CHRNA4, DHX35, GKN2, NDUFA10, SPON1, EXTL3, PCP4, TIMM23, TLCD4, OC90, PRKG2, EPHA8, SLC35E2B, PARD6A, GTSF1, RNF220, UNKL, GPR12, PDP1, SYT9, MGST3, CWH43, PRKCD,
KLHL11, AMOTL1, TMEM131, LEF1, PLEKHG1, NTNG1, TENT4B, MB21D2, ORC4, PLGRKT, MGST2, RAB4A, MARCHF10, ADARB1, C16orf96, TECTA, SECISBP2L, FAM89A, LENG9, GABRA4, PCNP, CACNA1C, LRTM2, ATP10A, SLC24A2,
ACSL3, DLC1, ADGRA1, PPP2R5D, OR6N1, CCDC136, DSG3, CYP2R1, ADARB2, GARRE1, XYLT2, BCCIP, PPP1CB, ESYT2, SLITRK3, IRS2, MYO5C, HS6ST1, ALDH3B1, B4GALT5, TIPARP, ZDHHC22, FAM110B, MST1, MYO1B,
AFAP1, CYP46A1, APOF, STRBP, IL5, PLPP4, POLR1E, RGS16, WNT4, KCNJ12, TAFA4, TTC19, SHISAL1, ANAPC7, RASGEF1B, CGAS, CLMN, NSMF, PTPN4, NUP85, GLOD5, SAMD5, SLFN12L, RAB11A, ARL3,
NUDT15, PRC1, ZMAT4, ARL8A, DRD3, CDYL, OGFRL1, GRM1, RORA, GDPD5, ELMO1, C1orf174, LOXL4, KDM3B, CACNA1G, ARSA, TBC1D25, LRRTM1, EML1, SENP1, TMEM163, NUDT19, OTX2, SLC25A37, DDAH1,
ZSWIM2, UTP14C, NIN, OSBPL5, MIEF2, LYPD6, PXMP4, FNDC4, GRID2IP, SPTLC2, KAT14, SNX29, PSMC3, RTTN, NT5DC3, ADAMTS17, PCCB, GADL1, GABBR2, ERO1B, TMPRSS15, ZDHHC11, RBPJL, BOD1L1, ANKRD34C,
ATP2A2, FAM228B, MCCC2, ADAM15, CHST11, AOC3, PEAK1, MAP3K9, CIMAP2, HRH3, PSTPIP1, SFMBT1, TRMT61A, PAQR8, SOCS6, PAX1, NR3C1, PTPN3, DSCC1, INPP5A, LHFPL6, SYT7, GGT7, TIAM1, FAM185A,
MYO5A, MCU, TSPAN14, DGKI, PSMA1, FHDC1, RIMS3, IYD, PLCB4, TYK2, CNTN4, FAM20C, ZNF217, CEND1, USP15, WWTR1, AVPI1, ADAMTS19, KRT75, CNNM1, GCDH, APBB2, C11orf87, FRYL, PALM2AKAP2,
EHBP1, CTNNB1, BTBD2, NRIP3, OXSR1, GPAT2, PPP2R2D, TAGAP, RAB37, PRKCH, ABHD13, NANOS3, CNTN5, DERL1, ARL14EP, NEK1, GALNT17, MECP2, HDX, RNF145, RHBDD3, GJC1, TAF1, MLF2, NME6,
EML3, CLDN22, CHML, MFN2, SH3D19, ATP5F1D, C1QTNF6, TM9SF3, FBXO9, SIAH1, RIT1, XKR9, HR, CORO1B, NTAQ1, WAC, SHC3, NOPCHAP1, COL6A6, GDF11, SASH1, CTNND1, NDUFS4, LAMP2, LONP1,
SLITRK6, ATG4B, ZMYND8, CBX4, BLTP3B, IAH1, ABHD12B, CORO2A, TCF7L2, DIXDC1, UBE2E3, GPR107, ANXA6, STUM, RELL1, KCNQ3, CKB, CHST2, DPY19L2, TMEM150A, TEKTL1, DCLK2, LIN37, ARHGEF2, SUB1,
FLNB, CUL9, SYNJ2, GALNT9, CACNA1B, ZNF804A, PPP4R4, TLN2, TIMMDC1, BOK, IER3, ATXN7L2, C11orf52, TAS2R13, TMEM167B, TNC, VANGL1, HAGH, ENAH, ZFAT, FOXRED2, NDOR1, CACNG5, CDKL1, SLC10A1,
DTWD2, C1orf159, RGS7, LTB4R, TRIT1, RXRG, CNKSR3, LSM6, AKAP10, RHOBTB3, SDK2, FAM162B, MED17, GTF2IRD1, CES5A, HTT, TXNRD1, DHDDS, CPLX1, PAXX, RASL11A, CLVS2, DUSP19, HPX, STOX2,
CRYBG1, FPGS, ARL5C, ARID5B, TSC2, SNX25, DNAJC6, ARHGAP44, MATCAP1, AGFG1, CHRNB2, ENDOU, SLC29A1, MOB1A, SLC11A1, ZAP70, BCL2L13, SPAG9, NR1D1, IMP4, BICDL1, ASAP2, VPS13C, SPATA21, OPN3,
ASPSCR1, NFATC1, PEX16, ASF1A, HEXIM1, CD53, CNTN6, SAYSD1, REV1, RAB3C, SLC17A6, MICAL3, ZNF689, YBEY, AFG1L, AKR1E2, KIF1A, C8orf76, LRRN2, SCUBE2, ST6GALNAC1, SPOCK3, KDM4C, ENO3, DYNC2I1,
CLVS1, DAGLA, ACTRT2, DLST, PHKA2, UROS, RNF112, USF1, MRPS28, ABT1, ARCN1, CCDC116, CCDC169-SOHLH2, GABRD, ZFAND6, TRPM6, NMNAT2, SAFB2, LCN12, GALNT14, RBFOX1, PARP1, RIMS2, DAPK1, SLC24A3,
DDX41, TEX38, MGAT5, IL1RAP, CCDC134, SPRY4, SACK1C, WNK2, PTPN23, DHX33, RASSF3, CTRC, ACAD11, GBE1, SLC26A3, KCNJ9, LARP4B, GOT2, UNC5C, PHF21A, ZBTB38, RAD23A, EBNA1BP2, GRAMD2B, L1CAM,
GLIPR2, REEP1, COPZ1, MYO3B, OPN4, REG1A, SERPINA10, COASY, FZD10, LRRC55, NECAB1, CCDC63, TMEM127, ZNF296, RNF6, SERBP1, TKTL1, KCNA4, AVPR2, ZNF704, ZNF286A, TLK2, RGS8, CERS4, OCIAD2,
OPA3, ZNF804B, NXT1, SHPRH, LOXL3, IQUB, S100A4, CDH2, DMRTA1, SHANK3, DCAKD, PIAS2, FSCN1, DEPDC5, ORAI3, HOMER2, PROX1, ALX4, FDXR, CD109, PTPRJ, ATXN7L3, RORB, UBE2U, ADAMTS15,
NSMCE2, SEC14L4, INPP4B, PRR16, TMEM169, ERC1, CREG1, FH, FAM81B, STAG2, ADGRF5, CCM2, LMCD1, KPNA2, TTC5, GEMIN7, ZKSCAN5, SLC1A1, FRAS1, SHISA9, MED16, RRP9, IGFALS, EMSY, THPO,
ERP27, SLC7A13, KBTBD4, IFT57, ZNF182, EPHA2, KCTD2, EVA1B, TOE1, B9D1, FEZ2, KITLG, IFITM5, TADA3, SETD7, PARP2, RHOB, EPN3, TMEM41A, SPTAN1, NDUFA7, SGCB, DDHD1, RBBP9, ESR2,
MYLK4, SRRM4, AP5B1, CDKL5, BORCS8, NHERF1, PPP3CC, TOM1, SVOPL, KLHL9, CHRNE, CLCF1, SLC36A2, TSPAN33, MRGPRD, RCC2, FN3K, MEOX2, PPP2CB, SEC23IP, DLGAP4, FNIP2, LRRTM4, MUC20, FADS6,
RRM2, POLB, THY1, FGF17, ARHGEF17, ZBTB25, CKAP2, TXNDC2, MBIP, NICN1, MEDAG, GDPD1, IQCE, LRRC7, NUP214, ATRX, ZNF707, BMERB1, SEPTIN10, SUPT4H1, APOLD1, XKR4, MARCO, TMEM151A, KBTBD12,
MYH13, AEN, CDNF, PMVK, TRPC3, NRN1, ARHGEF5, TMEM80, CRLF1, CLEC4F, GTPBP10, NECAB3, STARD6, RSPO1, MPP7, PLIN1, CPSF3, SBF1, PEPD, MPHOSPH9, NCAPD3, ROBO1, MGAT5B, RGS7BP, TP53INP2,
LLGL1, LTN1, RBM27, FAM221B, TANGO6, HENMT1, NDUFAF4, PRKDC, SPESP1, ENTREP1, CDK18, RAP1GDS1, RITA1, SNAPC5, C1QL4, SPATA33, CDAN1, KCNH6, EPHA1, MANBA, BECN1, CRELD1, RCSD1, NT5C3B, RNF141,
SORBS1, RNF169, GPR132, INPP5D, EPHA7, CLMB, FAR2, ZNF638, MLYCD, API5, NKAPD1, ZCCHC7, PRSS36, CADM2, SLC25A34, GRK5, CCDC81, NPB, TOGARAM2, VCF1, TEKT5, AQP2, EDN3, DENND4B, PHACTR2,
RNF182, OSBPL3, FGF9, CDK12

Low expression (529):
OR2T8, SDR16C5, DSC3, FAIM, PMCH, TAF4B, SARDH, SLC51B, SLC32A1, PARM1, CNR1, GRXCR2, CNOT4, NEGR1, STAC2, WASHC1, MTHFD2, GPR85, COL6A1, IDS, C1QTNF3, SERPINI1, DEPDC1B, RBMX2, CRHR1,
CBLC, RGS10, EPB41L1, SLC27A2, SLC26A8, GAD1, TRDN, ARFIP1, ASPHD2, IDO1, RBBP8, ARL5B, CCNB1, B4GALT6, SLC5A11, CYB561A3, FIGNL1, GPR171, ZMIZ1, TRIQK, BPIFA3, GMFB, TLE3, SLC22A13, GAD2,
REX1BD, MTBP, MAN1A1, ACADL, ESM1, IZUMO1R, NFXL1, KCNIP1, ARL4A, GCNT2, PPIL1, ZG16, TARM1, HSD17B2, ZNF420, ASF1B, KRT7, COL19A1, ASB2, ANTXR1, DLX1, DTNBP1, KCNE2, ADAM11, KCNV2,
ERP29, RIPOR3, HEMGN, GCK, GOLGA7B, STX1B, TRMT9B, SLC5A3, SOAT2, PAX9, AP1G2, SF3A1, PRMT2, FGF19, ATP13A3, SRGAP3, DCBLD1, ITFG1, LRRC1, ARHGAP33, RELN, SPMAP2L, TMPRSS5, ARL5A, GJD2,
SHBG, LPAR5, HIP1, PENK, TBATA, PRKACB, CYB5B, TRIR, CROCC, SRPRA, CSK, FRZB, LXN, FUCA2, KCNC4, RASSF8, COQ4, GPR141, KIF23, RADIL, LRRC66, ADGRL2, MAP4K1, RAB43, PLA1A,
DNER, SCRG1, LIFR, RPS19, SFTPC, BRD8, TRIB3, TMED6, NFE2L2, ANXA4, BRPF3, ELOC, CLDND1, PDIA3, ERAP1, KIFC1, PPP1R7, BLM, MAP2K1, LAT2, XIRP1, TAAR6, RNF213, SEPTIN14, NRAP,
SGPP1, GNG11, SSPOP, STOM, VIL1, EEFSEC, LMO2, CLEC1B, LRAT, BCL2L10, IMPA2, SCG3, CRIPTO, ALCAM, ME2, AGPAT4, SLC33A1, GRPR, IRGM, TMEM109, RPS12, MEIS2, DOK5, RCAN1, ASCC3,
FXYD6, UTRN, SLC19A2, CDH18, PHLDB1, CYGB, BCR, ERBB4, MCTP1, RBM39, MIDEAS, CDKN2C, PRELP, RAB9A, NDN, NKAIN3, GMDS, ELF2, ORMDL3, FOXB1, CEP192, CRYGB, CPLX4, APOC2, SSBP2,
SCG2, PSAPL1, KNL1, FOSL2, CRYBB1, PADI4, TCIM, CHMP2A, NAA60, SEMA3A, CRTAC1, FHIT, ATP6V1B2, SLC31A2, LIAS, ITIH1, DOC2A, MCEMP1, RETN, CRH, UBASH3B, TMEM234, STK33, TMPRSS6, FASLG,
ARNT2, MATCAP2, CACUL1, GUCY1A1, GFRA2, SLC14A2, GALNT15, FERMT3, FRRS1, MUC6, NSMCE1, HADH, RFTN1, SLC10A6, ZBTB39, CRACR2A, TMEM267, UBR1, PIPOX, CLN3, GNG4, ELL3, MCRIP2, SLC5A7, ADAM21,
IL1R2, MAPRE1, CLIP4, VARS2, SH3RF1, CPA1, STIL, A4GNT, CCRL2, ADAM20, CTSK, INHBC, POU2AF3, PPP1R9A, DRC9, SLAMF9, MARCHF1, NAT2, CCDC175, RTL5, INPP5F, TERF2IP, ISY1-RAB43, SLC6A1, ADGRA3,
PEX11B, DLX2, ECEL1, C12orf43, TBX10, CEP68, MRPL35, KYAT3, SLC35A4, SGCD, LAMTOR1, GRTP1, RWDD2B, TADA2A, LGR5, RAPGEF4, SBDS, BEST2, COL6A2, TLR1, C5AR1, HPS4, SOX14, PTAFR, SLC16A8,
MLC1, MTSS2, PFKFB3, FHL5, ENPP2, PRSS12, GUCA1B, TMEM217, SOCS5, PHACTR1, SORL1, PSENEN, PDE3B, LNPEP, ZNF697, CLEC12A, TGM6, CD200R1, UBE2C, GPR174, TMOD1, CCN5, PPIP5K2, ZNF354A, LRR1,
HOXD10, ARHGEF39, FBN2, ATP8A1, GORASP1, SYTL5, VANGL2, ILF2, CYP39A1, PABPN1L, ADAM33, SORCS1, MARCHF3, SDF2, KIT, GLIS2, COL22A1, CREB3L3, LCK, ART5, C12orf42, CUL7, HOXC13, IQSEC3, NELFE,
FAM90A1, FSCN2, GHDC, TMCC3, GTF2A2, ATP2B4, GSC, ACAT2, MCOLN3, HUWE1, CBX3, KCNK13, ZFYVE26, HPCAL1, CCL2, CYP24A1, RAD54B, GDF5, MRPL32, HOXD8, LAMP5, COA4, TRIM14, G6PC1, PCNX3,
SNX27, TTLL12, SLC34A3, MCM3AP, OTP, PHYHIPL, GPR37, ONECUT2, FEZ1, MMP21, MYD88, BCAS2, PRDM16, OTOG, INTS7, CLU, SLC68A1, CMTM3, CCN4, ANKRD35, OCLN, LRPAP1, HNMT, KCNH7, BTRC,
PIF1, TYW1, TBC1D1, PKIG, TASL, NUAK1, ABCC9, PSME1, COIL, DHRS7C, TIMM8B, LRRC8E, APLP1, HPCA, ASL, LGALS3, RFTN2, USP25, GCNT1, LRRTM3, ATP6V1C1, PPP1R16A, TAS2R40, TMEM185B, ACTR3,
OTUD6A, PCSK1N, BCL2A1, WDHD1, SMAGP, TLE6, HAS1, RABL3, MCHR1, VIP, MED9, NDRG3, TMEM97, TMEM94, KIAA1614, VAT1L, MAP2, ACOT4, JAK1, RELB, CXCR1, SPAG1, SYPL1, DCAF4, TTC3,
BOC, CCN3, SNRNP200, TMC6, MEST, OXA1L, TMA16, CCDC78, SAMD4A, SSH2, ADAMTSL5, DNAJB12, IGSF3, SLC16A6, TMEM215, GORASP2, TSSK2, OPHN1, TRPC7, FAM124B, FBXO43, EDDM3B, TCHHL1, C1GALT1, DDX6,
LEPROT, SLC18A1, ESS2, RPS20, TULP4, ARHGEF12, LRRK2, SSTR5, DHRS7, GSTM4, ZNF438, UCHL5, PLLP, SERPINA12, RHOD, OMG, SLA, TC2N, IFNA4, TRAPPC2L, RAB26, CYSLTR2, HOXC9, TFAP2A, CD96,
DLG1, NRXN1, CMIP, BHLHE23, PNOC, ELMOD1, PP2D1, TAT, TOR4A, TIMP1, PFKFB4, LSM2, SBNO1, RPP25, USB1, GRID2, DGKB, CLPTM1L, TMCC2, HIGD1C, RALGDS, EID2B, BDKRB1, ITPKC, BSCL2,
PTGR2, MBOAT7, SLC30A4, LOC81691

Gene list: Central lateral nucleus of the thalamus
